diabetic encephalopathy
Caenorhabditis elegans, Alliance of Genome Resources disease annotations

A brain disease that is characterized by functional impairment of cognition, cerebral signal conduction, neurotransmission and synaptic plasticity, and underlying structural pathology associated with diabetes.

Identifier: DOID:0050850
Synonyms: diabetic encephalopathies
Parent terms: is a Diabetes Complications; is a brain disease
Evidence codes: IEA electronic annotation

Associated genes (7):
- C28F5.4 (pseudo): marker via orthology, IEA based on IDE (Hsa)
- apl-1 (Amyloid-beta-like protein): marker via orthology, IEA based on App (Rno)
- gsk-3 (Glycogen synthase kinase-3): marker via orthology, IEA based on Gsk3b (Rno)
- C02G6.2 (Insulin-degrading enzyme): marker via orthology, IEA based on IDE (Hsa)
- F44E7.4 (Insulin-degrading enzyme): marker via orthology, IEA based on IDE (Hsa)
- Y70C5C.1 (Insulin-degrading enzyme): marker via orthology, IEA based on IDE (Hsa)
- sex-1 (Steroid hormone receptor family member cnr14): marker via orthology, IEA based on Pparg (Rno)
